Organism: Rattus norvegicus
Source: miEAA, GO Annotations indirect mature

microRNAs (6):
- rno-miR-30a-3p
- rno-miR-99b-5p
- rno-miR-99a-5p
- rno-miR-383-5p
- rno-miR-100-5p
- rno-miR-223-3p

microRNA set: hyperosmotic salinity response (GO:0042538)
